# M2 macrophage, Colon

Organism: Homo sapiens
Source: CellMarker 2.0
Tissue: Colon
Condition: normal

Marker genes (5):
- CD163 (CD163 molecule): experiment (PMID 34815793)
- CD200R1 (CD200 receptor 1): experiment (PMID 34815793)
- TLR1 (toll like receptor 1): experiment (PMID 34815793)
- MRC1 (mannose receptor C-type 1): reported as CD206; experiment (PMID 34815793)
- TLR8 (toll like receptor 8): experiment (PMID 34815793)

Cell Ontology: CL:0000890
Papers: Establishment of tumor inflammasome clusters with distinct immunogenomic landscape aids immunotherapy. Theranostics 2021 (PMID 34815793)
